hsa-miR-616
Homo sapiens, miRecords validated targets

Validated targets (1):
- TFPI2 (tissue factor pathway inhibitor 2): PMID 21224345
